Organism: Homo sapiens
Source: ENCORI (starBase), predicted sites supported by Argonaute CLIP-seq

Targets (2026):
SELENOI, PAPOLG, EFR3A, NEGR1, MEGF10, PFDN1, BUB3, REPS2, GOLGA7, ARPIN-AP3S2, C1orf52, UBE2E1, METTL16, AC011511.4, LIN7C, SSBP1, IFIT2, PCDH9, PGM2L1, REXO2, BRMS1L, GABRB3, PLXNA2, ZFHX4, RLIM,
GLRB, HNRNPUL2, NIPAL2, MYLIP, CAV2, MSANTD4, ZNF451, ATXN1, ARIH1, BNIP2, RBM33, EDNRA, TMF1, MYT1L, YWHAE, TIPARP, NECAB3, RTTN, LMNB2, IQGAP1, MAP4K3, MAP3K14, DLG1, AC093884.1, FLNA,
TBC1D9, HPCAL4, ELP3, LDB1, NIPBL, CKAP4, ZNF618, CCNT1, KLHL20, PXDN, GFOD1, COL9A3, TLR10, TMEM248, SLC35F5, FBXO30, PLEK, HMGCR, VPS41, CRYZ, CCDC93, ZNF512B, NPTX1, UBA1, EDEM3,
MORF4L2, BRWD1, UBQLN2, PRRC2C, ZNF589, UPF2, CHAMP1, HP1BP3, HYCC2, ELK4, ABHD13, BAZ2A, DNAJB14, RASSF5, FHL1, PCMTD1, BRPF3, GPR107, TFPI, TP53INP2, NAA30, SLC4A1AP, BUD23, TMEM127, CHUK,
LBR, PEAK1, RPS27L, ZNF121, HIF1AN, QTRT2, STC2, KCTD12, LDAF1, TENT5A, DPH3, DDX3X, SAR1A, KDM5B, SPTBN1, USP22, CTSB, SH3PXD2A, KPNB1, PRKAR1A, ENPP1, DDHD1, CACUL1, CHERP, QNG1,
MXD1, FHIP2B, NAP1L1, SSH2, UBE2V2, DNAJB11, ARRDC3, UBE2D1, HIVEP2, CCDC6, ARLN, BCL2L2, AP1S2, HK1, RTN4, CRKL, NFATC2IP, KDM7A, SRRM1, GPCPD1, PPP1R26, PPIH, TOP2A, FAF2, VPS37A,
JADE1, TCEAL9, PICALM, PURB, ARPC4, SNX27, RBMS3, MTURN, TNKS, CS, SSR3, CDK8, KCNA1, BNIP3, MAEA, NEK6, RFK, RHOU, PPA1, MAP1B, DVL3, CCSER2, FLRT2, PEG10, AC009879.3,
ARF6, LONRF2, IGF2BP1, HECA, PDAP1, FKTN, SOX9, CSNK1A1, LEPROTL1, CNTNAP4, MRFAP1, GRK3, DGCR2, RPTOR, MTMR6, TMEM64, PSIP1, ZFP91, MRPS25, POU2F1, C21orf91, ULK2, ITGAV, SECISBP2L, PPIE,
PRKAA1, MAX, DPP10, ZC3H15, TASOR2, PUDP, VTA1, DRAM2, MIDEAS, PBK, XPO1, SLCO3A1, C2orf68, CASP2, SPPL3, ZNF35, UFL1, SEL1L, PDK4, NHSL1, SIRT1, HERC4, RHOC, ANK2, FAM43A,
PHAF1, PTGFRN, ARMC1, MIER1, TMEM222, DIAPH2, GNG12, DCTN4, ARMC8, MDFIC, PJA2, TASOR, CCDC47, LNPK, TATDN3, CAMTA1, RPL22, ZIC2, ZFC3H1, DNAJA1, M6PR, MBP, MTMR9, SEPTIN11, SEC16A,
PHACTR2, RLF, FRMD6, ACSL1, REST, C9orf78, SNX3, NR3C2, DYRK2, ATP2B1, PTTG1IP, CD47, BTG2, TAOK1, ARL13B, BMPR2, TARS1, PFKP, SCAF11, PPM1L, FBXW2, DYNLL1, YWHAZ, RNF141, GABARAPL1,
CNN3, GAB1, RRBP1, ROGDI, LUZP1, PUM2, H2AZ1, SLC7A2, KRT80, SMARCA5, QSER1, ACTMAP, GPAM, VMA21, NUS1, QKI, ERLIN2, PDZD8, RNF138, MDN1, MAML1, SLC4A7, ZFR, AC244197.3, PPIL4,
NHLRC2, AKIRIN1, HOXA13, TMED10, SLC5A1, ZEB2, NUP62, FLNB, TP53, WDR36, PRR12, GABARAPL2, SLC44A1, ZDHHC7, MBNL2, TPP1, KLHL9, FECH, RAB34, ZNF280D, PHAX, MAP2K3, NDC1, YKT6, EPHA4,
MDM4, SLC38A12, NUP107, KLHL28, CCRL2, OSGIN2, TAF8, ZNF207, G3BP1, UBA6, FILIP1, MPV17, LSM5, ARMCX5-GPRASP2, EXTL2, FBXO7, ETNK2, RCAN1, PPIL2, ILF3, ICMT, ZNF460, FAM8A1, ARHGAP5, SMNDC1,
PTPN11, PRELID3B, PPP1CC, PABPN1, ZBTB39, AGRN, CASK, MLLT11, EWSR1, ILRUN, RRP1B, PTPRG, SERBP1, HNMT, MAP1A, RASGEF1B, SLC35B3, FGD4, NUP153, FEM1C, NONO, PPP3CA, WWC3, TAB2, ZFX,
TYK2, ETF1, AKAP5, NKAIN2, VSNL1, FIGNL1, RNF111, ZNF609, SPATS2, MBNL3, SLC7A1, MAPKAPK2, SCD, EEIG1, CRCP, PTPRE, NRAS, USP20, ERLEC1, NRXN3, BRCC3, CLIC4, EI24, RHOG, RAN,
LARP1, NDFIP2, DPAGT1, ARPP19, ENC1, PLEKHA1, EXOC5, BCL2L11, VXN, CLDN1, FAT1, SMC1A, SGPL1, UQCRH, PCDHGB2, SEC62, CREBRF, LMAN1, CDK17, OSTM1, NRP1, AFF1, VGLL4, ELF2, LRP12,
MATCAP2, NIN, NAA60, YOD1, XIAP, ALG9, USP10, TXNDC5, NUP43, TMEM123, ECT2, ARMC5, MAPK6, SUCO, TSPAN13, IGFBP4, LDLRAD3, CPXM2, CDH2, ACER3, USP32, TRIM5, ACAP2, FUT9, PDE7A,
KHDRBS1, RC3H2, PTPRJ, LY75, SIKE1, PPP2R5E, AGPS, CNTNAP1, GPBP1, ZNF805, TFCP2, SMIM13, POFUT1, RALGPS2, CDON, SDC2, EIF2AK2, POGZ, PPP1R2, CMYA5, MS4A1, KIAA1671, WAC, DNAJC8, SLC30A1,
SLC38A2, PPP4R3A, ZIC1, ARHGAP29, CHLSN, SYT4, TMEM106B, HMGB1, FMR1, UFM1, UBR3, CDC14B, RABGAP1L, ZBTB33, TANC2, LBH, GLE1, CAB39, STPG1, ANKRD17, PPP5C, ZNF326, PRKAA2, SH3BP5, S1PR1,
FGF13, DUSP3, DHX40, STOM, RNMT, BRINP1, GNPTAB, SAV1, DEK, MRTFB, PFN2, GOLT1B, ZNF33A, ELMOD2, UBE3A, PDS5A, CALM3, CEP120, AP1S3, GNG5, RDX, SYNRG, RNF114, COMMD5, CLNS1A,
KIF2A, RAB3IP, RAPGEF5, PCDHGB1, IGFBP1, ARNT, SMCHD1, CAMK4, POLR2D, CYRIB, TMTC2, EIF2S1, ATG5, ZNF708, OSBPL8, SUV39H2, RAF1, CEBPD, UBR7, PDIA3, STMP1, AP3S2, RCBTB1, GINS4, THSD4,
FNIP1, PRRX1, RTL8C, ZMYM4, ADAM17, KIF5C, NAV2, SLC17A7, FGA, NFYB, BNC1, SHMT1, RASA1, RC3H1, EPB41L4B, GCLM, TBL1XR1, ANGPTL2, LDOC1, PAN3, TDG, SUB1, LRPAP1, TARDBP, PPAT,
PNRC2, CMTM4, SLC25A32, CSNK1G3, ZFPM2, ZNF25, TMEM35A, CNOT11, LAMP2, SP3, MAPK10, RASA2, CHSY1, CCNL2, CRK, NCOA3, LAMC1, ALKBH5, PSMD11, SVIP, HSPH1, MRPL16, EGR3, CEP170, ATP5F1A,
TMPO, TOP2B, ARF3, PCDHGB3, RNF115, PLSCR4, GNB4, ITGB8, PCDHGB6, FAM168B, PRPS2, CTBP1, SERPINB6, AC099850.2, SFRP1, ECHDC1, TRAFD1, ARL4D, TRIM24, DUSP4, BMP7, AQR, TNIP2, PTPN4, MTMR2,
ITGB3, PGRMC2, RNF220, CPD, TMEM161B, FAM120A, FOXK1, PEA15, CDK6, ZBTB18, ATE1, RBM25, CAMKK2, SLC26A11, AKT2, TRIM29, CPEB4, NMNAT2, TMED7-TICAM2, PHLDA1, MIER3, ARL8A, PI15, ARL8B, DDX42,
KLHDC2, TATDN2, PCDHGA1, BRCA1, PPP2R1B, SLC16A1, PTPN3, USP15, OTULIN, OCIAD1, ZCCHC8, TBL1X, SETD5, ZNF254, PPP1R16B, BICRAL, CELF1, PIK3IP1, MICU1, SLIT2, WASHC4, SYN2, DNAJA2, SIX4, MTPN,
IVNS1ABP, ZBTB43, SFXN5, VAT1, DIPK2A, MID1, HSPA9, TMED7, TEX2, TGFBR1, LMTK2, IPO9, STK4, ZNF627, H2AZ2, FBXO45, WDR44, DHCR24, SLC39A14, ARL5B, SPRYD7, CPNE8, SSX2IP, TRAM1, UBE2G2,
REEP1, MYCN, RERE, LTV1, UBE2Q2, UBN2, SYT7, PTP4A1, HSF2, VTI1B, ESRRA, BRD1, ST13, RGL1, RBM12B, MTCH2, GABPB2, LATS2, RECK, ZBTB41, PPP1R8, PDLIM5, LSM14B, SLC38A1, ELL,
LAMP1, DNER, HPS5, NTN4, TMEM63C, B4GALT1, PEX13, ARNT2, ADGRL2, GPX8, NIPSNAP2, CNBP, PIANP, USP37, RFC5, ARID1A, STARD13, LDHA, BIRC6, MRPL19, WDR45B, SMAD3, S100A10, FEM1B, ST8SIA3,
OAZ2, AEN, PCDHGB4, FOXJ3, TCN1, APPBP2, GANAB, TOMM20, F3, PDPR, PCDHGA9, MED20, NAA25, EGFR, UBXN7, G2E3, HCCS, PRKDC, PLEKHH1, ZDHHC5, IL17RA, CORO1C, SORBS2, TTPAL, DDX21,
PAPPA, CXCL3, RSL24D1, TET2, CREG1, ZNF217, AP1G1, COL12A1, FAIM2, FZD10, SRP54, KATNBL1, VANGL1, FIGN, LAMA4, RAB3B, ANXA5, GOLGA8A, TGIF1, ARID4B, MAPRE2, MAST3, LRRC8A, BRI3BP, CBL,
CCNA2, PRICKLE2, NFKBIZ, RET, PABPC4L, COG3, DERL1, SMAD2, EIF4E, BUB1B, ABI1, CREB3L2, PSMA4, SLC25A44, MAP3K2, CBX3, UCP2, BAG1, CD2AP, PCDHGB7, SFPQ, SMG1, CREBL2, MIGA1, GIT2,
ARHGAP18, GRIPAP1, FBXL16, H3-5, COL5A2, ITGA6, ANKRD52, PRKCE, RPS29, MARCKSL1, PROM1, PCDHGA6, TFAM, KCTD9, REEP3, ANKLE2, SCML2, NFAT5, AGO1, PPP1CB, WWP1, GNG2, MYO5A, CD274, PCDHGA8,
TMEM245, BLOC1S5-TXNDC5, CPEB3, U2SURP, GOLGA8B, FGF5, SNIP1, TIMP3, PTPN20, VCP, SGCB, KIF11, LITAF, ATF7IP, SRSF1, NFIA, CD164, SBF2, SLC12A7, CLN8, PATZ1, NFE2L2, IKZF2, USP46, KCNMB4,
EIF3A, TCEAL5, TRPM7, EIF5AL1, EIF5A, S100A14, JAKMIP2, NT5E, BRD3, CMTM6, LIMS1, ESRRG, STAM2, RBBP5, HNRNPU, PCDHGA11, OLR1, SEC14L5, NXPE3, CBFB, RCCD1, DNAJB6, DLG3, LOX, YWHAG,
CCNT2, TAF9B, PRCP, PIGS, SMC2, ARHGEF2, PRP4K, HDLBP, COX19, TOR1B, BRPF1, ARK2C, PHF3, FAM193B, NYNRIN, CDV3, TMEM135, CBX5, MVB12A, SOCS4, NEXMIF, MCTP2, RPRD2, ZNF772, TNPO1,
ZDHHC23, KLHL24, SPCS3, EP400, PGAP4, MAPRE1, BTBD1, TANK, DGKE, PRKCB, ZNF614, YWHAB, COQ9, EVI5, PCDHGC3, NUP50, TSKU, LRIF1, MAFG, GRPEL2, ZNF697, CMBL, NUP210, FBXO42, BCL10,
SAMD8, ADAMTS5, SLC5A6, WASF3, CARNMT1, MZT1, RAP2C, DNAJC6, SDHAF1, SETX, PLEKHB2, FAM107B, COQ10B, UGGT1, GJC1, ELP5, TRAM2, SPATA2, CDC27, MSL1, MT1E, PRKAR2A, KIF5B, CASP7, PAK2,
F2RL1, PPP6R3, PMPCB, SLC12A2, PERP, ASAH1, ZC3HAV1, CADM2, VKORC1L1, ACTG1, COL1A2, ZFYVE9, AL135905.2, PAQR3, IL6ST, PYGB, TPM3, RTL6, OLA1, CD93, ZFYVE26, APH1B, MRPL42, CISD1, SH3BGRL2,
ELOVL6, HS2ST1, FOXA1, SPAST, MEF2C, FAR1, CARD8, TAF13, STT3B, MYO9A, LIMCH1, SEMA3C, SLC26A2, SP4, PDPK1, TRIP11, MOB3B, CDC23, BACH2, PTEN, AL359736.1, DCUN1D3, WDR17, NIBAN1, LARP4,
FDFT1, CRIM1, LDAH, NASP, KIF3B, SELENON, SETD4, TET3, SRGAP1, MEF2D, UBE2G1, PTBP3, GPRASP3, ARF4, FNIP2, CD46, CMTR2, RNGTT, GIPC1, STAT1, TMEM130, SKA2, RPS6KC1, REV3L, HMGN4,
FYCO1, NCOA7, MPDU1, NSD1, SF1, MTDH, LRRC40, MTF1, PDHX, ZNF706, DDX3Y, FBXL19, DFFA, INO80D, PPP6C, INHBB, TAF4B, KLHL3, RNF11, MATR3, STX12, PCDHGA3, ZSCAN25, CHPT1, GEMIN6,
XPO4, SOS2, ROR1, CD80, GTF2A1, NKIRAS1, ATP6V1A, ATP13A3, API5, VPS13B, CYP20A1, TXNRD1, ZNF780B, MBD2, AAR2, ZMPSTE24, NLGN2, CNOT6L, RBMS1, BCAR1, TUFT1, PTPN13, TRA2B, SLTM, SHCBP1,
DDX17, SDCBP, VPS13D, ING3, ZHX3, UBE2H, SLC23A2, POLR1A, PEDS1-UBE2V1, RCOR1, PTDSS1, AKAP11, STOX2, RIF1, CPS1, FOSL2, ADAR, PCDHGA5, TNPO2, F2R, HELZ, NET1, EPAS1, ONECUT2, CKAP5,
SNRK, NRIP1, LASP1, THBS1, MMGT1, CCT3, ARHGAP19, PRKACA, SERTAD2, NAV1, ME1, GHDC, MINK1, MTR, SLC40A1, ARFGAP2, SLC20A1, ACSL4, MAP3K20, C6orf89, SBNO1, HSPA8, TMED5, REPS1, GLS,
CCN2, MKLN1, HNRNPH2, HIRA, HIPK3, HMGB3, PGK1, CUL2, BICD2, SCOC, ZNF518B, KRABD5, RAB18, ACVR2A, MTFR1, LDB2, DUSP1, ARCN1, ZNF510, RADX, NIPAL3, TMEM9B, EFNB1, ZNF367, CMPK1,
HNRNPK, ITSN2, ZNF625, NIPA2, MEX3A, TMEM132B, SRSF3, FGF12, NUCKS1, ASXL1, PRRC1, L1CAM, POLG, IGF2BP3, BRWD3, NKAPD1, TTLL7, NNT, ATRX, ARHGEF9, SAXO6, RAPGEF2, ASB7, ART3, CD48,
CDC73, ETV5, CCND3, MRPL9, OGA, PHF20, RACGAP1, VPS29, EPHA5, EXOG, TICAM2, STAU1, FAM20B, SPTSSA, UBE2V1, ARL10, PELI1, PRTG, FBXL17, RAD1, MAF1, MCL1, SLK, INA, DCTN2,
RAB14, TIGAR, ZC3H6, FBXO28, GNAQ, RUBCN, GSTCD, SRSF2, ACTR3, GOT2, PUM1, NRP2, IPMK, GOSR1, TMBIM6, SLC35D4, CXCL12, VOPP1, HEPACAM, ADO, PIP4K2A, MUL1, TYRO3, WAPL, ZNF714,
NR4A3, PDS5B, AP2B1, GATA3, TIMP2, TSN, ZFAND6, LONRF1, ESAM, UAP1, SORT1, ZNF704, PIKFYVE, TMEM14A, MYLK, HMGCS1, GSR, NUDCD3, SSR1, ASPHD2, EIF4A1, MCMBP, RAB43, BASP1, EPN2,
RPRD1A, CHMP7, SEPTIN9, MARCHF1, AC013489.1, ACSL3, NUAK1, RASEF, ZRANB2, IDH1, RIN2, STK17B, PAFAH1B1, UBR5, EIF4G2, TRIP12, RELL1, EFCAB14, PNMA5, IRF1, EDEM1, SORBS1, VAMP2, RHOB, RGS2,
NR3C1, NPLOC4, SCYL2, ZNFX1, NAA50, PBX1, SPATA13, SMIM15, TDRP, TRIOBP, TRIM44, XRCC5, PDGFA, F11R, ATP10D, KIF3A, MTAP, ATMIN, ATG4C, NEBL, FAT4, ARK2N, VDR, TTYH3, TMEM107,
TFDP2, PARP14, UBE2B, SELENOF, MCRIP2, EIF1AD, ANKRD46, ADIPOR2, PRKAB2, NEDD4L, DR1, ZNF562, KTN1, ZBTB5, UBB, ATP6V0E1, THOC5, MAP4K4, SUZ12, PDIA6, TEX261, KLC1, ITPRIP, SFXN1, ZNF33B,
ZEB1, XRN1, VAMP1, SUDS3, TPM4, PARD6B, PDE10A, MAP2, CPSF6, DOCK5, SOD2, UHMK1, SLC11A2, SPIN1, FOXP1, ZNF770, FNDC3A, NEK7, DCPH1, ZBTB10, PCSK6, ABCA1, ZFHX3, TMEM154, TRIAP1,
CD44, AEBP2, SHROOM4, RBM12, AKT3, HNRNPA2B1, SLITRK5, ZBTB4, ZMIZ1, CPEB2, PYGO1, MRPS6, NCOA5, SLF2, GRINA, EIF2AK3, KLHL15, EOGT, HOXD1, USP47, PCDHGA4, SLC9A6, MME, GATD1, RALGAPA2,
LMO3, CTDSPL, CHD9, DOCK4, IDS, RRP15, ALCAM, SYP, LRIG2, IST1, MGAT4B, FOXO3, TRMT2B, ACBD3, TLCD5, RIMS3, SEC24A, SLC8A1, FRS2, ELAPOR2, POLL, YIPF6, GRIA2, PAWR, KIF13B,
ZNF280B, SLC4A10, ZC3H4, PCNP, LETM1, RTF2, COPS4, RUNX1, CILK1, BEX3, ATP11B, STARD7, CRB2, FREM2, RAB5B, AMOTL2, ITPR1, RAB6A, CENPB, EIF1AX, APLN, STX6, KRAS, UBE2E3, SLC7A11,
UBR1, SH3GL2, YIPF5, PDLIM1, AMOT, KMT2E, ZNRF2, SPAG9, ALDH9A1, NUDT19, FAM89A, CGGBP1, ITPRIPL2, ANAPC16, FSD1L, SOS1, CDC25A, COX8A, PPP6R1, TNRC6A, EDC3, CDC37L1, MKX, SLC25A36, C6orf62,
GAD1, MPEG1, ASAP2, CNST, IGF1R, ZNF503, CDK12, RREB1, CACNA1E, MED1, DUSP6, AP3M1, MGAT3, MFHAS1, KIT, ZC3H12C, SF3B1, RPL36A-HNRNPH2, FBXO21, GMFB, ATF6, ZCCHC3, HDHD2, TTC3, HEG1,
TRAPPC6B, RAB3GAP1, TRPS1, TMEM129, SNAP91, PEX11B, GPT2, NTN1, TCF4, YRDC, NCKAP1, STXBP1, CRTC3, KLF9, KPNA6, RAB10, FAM114A1, ZNF140, AAMP, OPA1, BTG1, PCMTD2, OCRL, KBTBD8, H3-3B,
RAD51D, SPAG1, GAA, GABRB2, BCLAF1, UBTD2, APPL1, AFF4, PCDHGA12, RPP14, TOGARAM1, HNRNPL, SMAD5, GNA13, GSPT1, PPIL1, ANO6, HTD2, EMCN, GNS, NRGN, SOAT1, GINS1, RNF38, DCUN1D4,
BRK1, CREB1, SLC9A1, ADCY1, KCNIP1, TWF1, DCAF10, WRNIP1, EXOC2, IDI1, CPOX, RFX5, CSPG5, TRIM37, EXOC1, MB, PIP4K2B, EIF1, BMPR1A, HADHB, PPFIA2, CASC3, JAGN1, TRNP1, TAX1BP1,
ITGB1, KIF14, CANX, PLAGL1, PHLPP1, TRIM33, PRKCA, WDR37, PTPN12, TOR1AIP2, DMTF1, DICER1, CYP51A1, RAB22A, TUBB2B, KHDC4, TFAP2A, RNF19A, SLC49A4, JPT2, RNF34, SLC6A9, FOXF1, NCEH1, LPGAT1,
JUN, DUSP5, PPP1R9A, HNRNPD, PPP3R1, CCSAP, LNPEP, FNDC3B, PCDHGB5, LPP, SESN3, PARG, SNRNP27, HTATSF1, TRAPPC13, ZNF507, RICTOR, ARID3B, LIMD2, SLC6A6, PLAG1, ELOVL4, B2M, ERLIN1, LMBR1,
DKK3, SPARCL1, AK9, UBE2K, CSNK1A1L, HMG20A, ELOVL5, ZNF462, PRKD3, LUC7L3, PSMD12, NF1, USP31, AKIRIN2, DET1, MAN1A1, DESI2, H6PD, FSCN1, TULP4, MORF4L1, SZRD1, TSPAN7, HNRNPA3, THRB,
PGR, NECAP1, WWC2, TGFBR2, STAMBP, PAAF1, PPP1R12A, WDR26, LHPP, PRDM15, PANX1, RASSF8, PLCB1, FXR1, SC5D, TJP1, NPY1R, IREB2, CALM1, TICRR, IFIT1, WDFY1, OTUD7B, NRCAM, ITM2B,
FGF2, SNU13, WDR82, SPARC, MDM2, DCAF16, SEC23A, MTF2, TM9SF3, ADRB1, TM9SF4, E2F4, CLIP4, KMT2A, SHROOM2, UVRAG, DPY19L4, FAM53C, NPM1, COBLL1, EMG1, STK35, ARMH4, NETO2, ITCH,
KIDINS220, STK38, RYBP, TM4SF1, PHC3, CHMP3, CHD7, NOL9, CD59, SYT1, MFN2, SLC5A3, YPEL2, RPS6KA3, SRF, SUSD6, LRP6, SYNCRIP, KCTD20, GATA6, RFX7, ANKRD1, IRF2BPL, KPNA4, TNFRSF12A,
ADSS2, CIAPIN1, DNAJC14, COX7B, SLC2A13, CUL4B, HSPA13, PSME3, PTGR3, JAZF1, RBMX, AC012254.2, FOXF2, USP2, RCN1, FAM241A, NCOA1, MIB1, RAB21, KLHL31, RALGAPB, ITPRID2, PHF12, LDB3, ANGEL2,
USP38, TMX4, SETD7, AVL9, BNIP3L, AC012213.5, PER3, EIF4EBP2, PPM1A, CNOT8, RYK, LRRC14, CDK5R1, INPP5F, COA5, ATP6V1C1, PAPOLA, AP3D1, FBN2, TANC1, EEA1, CDKN1B, NHLRC3, VPS26A, CD69,
RAB2A, COMMD2, MTX3, CAMSAP2, LRCH2, OTUD4, CLPTM1L, YTHDF1, SOCS5, MYNN, MYH9, CFL2, BBX, NEDD4, CNOT6, CDK2AP1, RBM18, TES, TOMM34, MON2, MYZAP, TSPAN14, TTL, TNFRSF10B, PROX1,
LPIN2, STK39, TSC22D2, GAR1, OSBPL1A, BPTF, CD109, RBM15B, NCAPD3, TBC1D20, CCT4, CCDC25, TMEFF2, UBXN2B, BTBD2, MMP15, NOTCH2, ZMYND19, UBQLN1, LIFR, TACC1, FGL2, MAP3K21, ABLIM1, MED13L,
NLK, TSLIG3A, PCDHGA7, GFRA1, RAB3C, DCN, GPRC5B, FTO, SCAMP1, TLK1, LCLAT1, CPED1, LACC1, MANBAL, TIMM17A, ARHGAP17, CTDSP2, ARID5B, PTAR1, CDC50A, PCMT1, RBBP6, NRBF2, UBE2D2, COPS8,
TXNL1, CCND2, LYSMD3, EPC2, TRUB1, TMPRSS3, NTRK3, CIPC, UGT8, PRMT6, PPM1B, RHOBTB3, IDH3A, DAB2IP, CELF2, LMO7, ZXDB, KHNYN, CAMKK1, LPIN1, METAP1, MATCAP1, CREB5, CYCS, DCAF6,
RPRD1B, ADCY9, DCTN5, GRB2, GDPD1, ZBTB11, TM9SF2, BEND3, WDFY3, ERO1A, POLK, CMTM3, PISD, ZBTB7B, WDR33, TWSG1, CEP97, ISY1-RAB43, RTF1, BCAT1, GLO1, RAMAC, TMEM138, TMEM97, TUSC3,
GRK4, CTDSPL2, ABCC4, IBTK, LRCH4, FAM91A1, MED13, PLAGL2, AAK1, STRN, ZNF318, MORC2, TM2D2, ZC3H14, NID1, ACBD5, PCDHGC4, PCDHGA10, MARCHF7, SPRY4, ZBED4, PARD6G, SF3B6, ABCD3, PCDHGC5,
TMEM181, MXI1, ZNF521, ZNF12, SMG8, DCBLD2, MLEC, TLR4, KSR1, MTHFD2, USF3, ZBTB21, RIT1, RHOJ, STK24, PPIG, SLC45A4, PGRMC1, AKAP13, PODXL, SSBP2, HTRA1, RNF144A, FBXO32, ABHD11,
PVR, SKP2, WLS, LATS1, ATG16L1, COPA, SHPRH, YTHDF2, FRMD3, OPA3, PALS1, PGAP1, ZNF624, CITED2, PANK3, COQ7, ZHX2, TGFBR3, CNOT2, ARL2BP, CTCF, MEX3B, TCERG1, SH3BP4, JRK,
HNRNPM, ICAM1, CAST, DCP2, SLAIN1, FNBP1L, TAF15, EREG, ESRP1, OSBPL3, FADS1, KLF7, NADK2, PKIA, IP6K2, SPEN, GET1, AMMECR1L, RB1CC1, HMGXB4, TMX3, CERS6, BET1, SAR1B, AL591806.2,
HACD2, TRIM22, GIT1, PROK2, PPIA, ATP11C, ASB2, MAPK1, CPSF7, ZDBF2, YPEL5, RYR2, KIF23, LDLR, RAP2A, MAP7, EIF4A2, GLCCI1, LRP10, SP1, PCDHGA2, CLIP1, CAND1, RAI14, RAVER1,
DENND5B

microRNA: hsa-miR-105-5p
